Compound: Ibandronic Acid
Species: Homo sapiens
Database: DSigDB
Evidence: text mining of abstracts

Genes named with it (6):
- BEST1 (bestrophin 1): PMID 20055751, 21199211, 22783337, 23100120, 19798459, 24795759
- CEACAM1 (CEA cell adhesion molecule 1): PMID 21437955, 20937008, 23214330, 23832525, 21436164, 21108928
- FES (FES proto-oncogene, tyrosine kinase): PMID 23435531, 21497677, 21110804, 23985701, 21555003
- PTH (parathyroid hormone): PMID 23643830, 23069373, 23069373, 24760244, 22791766, 23589163
- TCP1 (t-complex 1): PMID 21368099, 22099387, 21914091, 23828276, 19898839, 22715862
- TNFSF11 (TNF superfamily member 11): PMID 24314277, 20515459, 21753866, 20506157, 23543663
